GO term: plasma membrane proton-transporting V-type ATPase complex
Species: Caenorhabditis elegans
Database: Gene Ontology annotations
Description: A proton-transporting two-sector ATPase complex found in the plasma membrane.
Identifier: GO:0033181
Synonyms: plasma membrane hydrogen ion-transporting ATPase
Parent terms: is a proton-transporting V-type ATPase complex; is a plasma membrane protein complex
Aspect: cellular component
Evidence codes: IBA biological aspect of ancestor

Genes annotated directly (1):
- vha-16 (V-type proton ATPase subunit): part of, IBA
